# condensed chromosome (GO:0000793)

Organism: Saccharomyces cerevisiae
Source: YeastEnrichr library GO Cellular Component 2018
Set type: genes annotated to a Gene Ontology cellular component

Genes (30):
RFA3 PDS5 DDC1 CST9 SPO16 MCD1 PSY2 HOP1 REC102 SMT3 MEI4 SAE3 YCS4 DMC1 HOP2 REC107 HED1 REC104 RAD51 REC114 SPO22 RAD50 UBC9 MND1 RFA2
REC8 RFA1 PPH3 MEI5 YCG1
